Organism: Saccharomyces cerevisiae S288C
Source: Gene Ontology annotations
Aspect: cellular component
Evidence codes: NAS non-traceable author statement

Genes annotated directly (4):
- IRR1: part of, NAS PMID:20230747
- REC8 (Rec8p): part of, NAS PMID:20230747
- SMC1: part of, NAS PMID:20230747
- SMC3: part of, NAS PMID:20230747

GO term: meiotic cohesin complex
A cohesin complex that mediates sister chromatid cohesion during meiosis; has a subunit composition distinct from that of the mitotic cohesin complex.
Identifier: GO:0030893
Parent terms: is a cohesin complex
